Organism: Homo sapiens
Source: Gene Ontology annotations
Aspect: biological process
Evidence codes: IEA electronic annotation; ISS sequence or structural similarity

Genes annotated directly (2):
- NOTCH1 (notch receptor 1): involved in, ISS; IEA
- RBPJ (recombination signal binding protein for immunoglobulin kappa J region): involved in, ISS; IEA

Further genes annotated to more specific terms (3):
- PROX1 (prospero homeobox 1)
- SOX17 (SRY-box transcription factor 17)
- SOX18 (SRY-box transcription factor 18)

GO term: endocardium morphogenesis
The process in which the anatomical structure of the endocardium is generated and organized. The endocardium is an anatomical structure comprised of an endothelium and an extracellular matrix that forms the innermost layer of tissue of the heart, and lines the heart chambers.
Identifier: GO:0003160
Parent terms: is a anatomical structure morphogenesis; part of endocardium development
Child terms with annotated genes: endocardium formation (3)
